# HIV-1, RESISTANCE TO

Organism: Homo sapiens
Source: DisGeNET, all sources
Class: Finding

Score 0.1 to 0.3 (147):
AIF1, ALK, ARG1, RHOH, C2, DDR1, CAV3, CBS, CDSN, CREBBP, ATF6B, CYP3A4, CYP21A2, DCK, FGF1, GNL1, GRM5, GRM8, HLA-A, HLA-B, HLA-DOB, LTB, MICB, NOTCH4, OXTR,
PBX1, PCNT, PIK3C2A, POU2F1, POU5F1, PPP1CB, RPS6KA2, RYR3, SKIC2, ST14, TAP2, TCF19, TIAM1, TNF, TNXB, VAV2, ZNF90, MKRN3, TRIM26, PRRC2A, DDX39B, ABHD16A, NELFE, LST1, AKR7A2,
CADPS, STX11, CCRL2, MAGI1, CYP7B1, CREB5, TRIM10, MBNL2, TSBP1, HCP5, TRIM31, FRMPD1, NCBP2, CUX2, LARS2, KIAA1549L, ABTB2, NBEA, CNTN6, TRAV30, RGCC, TMEM230, C6orf15, BICRA, KCNIP1,
POLR1H, SNHG32, NTM, DNAJC27, REEP2, CCHCR1, SDK2, FANCL, CDCA7L, RNF130, PRDM10, C6orf47, GPSM3, FKBPL, COLEC11, SUGCT, RNF39, POLR1HASP, TSSK3, LRMDA, C4orf17, FBN3, MCM8, IGSF21, MOB1B,
SMIM12, SLC26A7, MUCL3, TRPM6, CCBE1, TMC4, PSORS1C1, PLD5, ZBTB7C, DNAJC18, SPDYA, HCG27, AKNAD1, SLC9A9, HCG22, LINC00298, LINC00299, SLC35F4, SH3RF3, SFTA2, LINC00937, DRC11L, MUC21, LINC00243, HCG18,
HCG17, SLC2A1-DT, CLEC18B, ZNF704, NBPF13P, SNORA38, FAM229A, PSORS1C3, USP8P1, MICA, MUC22, ATP6V1G2-DDX39B, SPRY4-AS1, LINC01150, LINC00836, TSBP1-AS1, DISC1FP1, NTM-AS1, LINC02748, LINC02251, LINC02571, LINC02477

UMLS: C1836231
